hermaphrodite self sterile WBPhenotype:0001360
Caenorhabditis elegans, WormEnrichr library Phenotypes WormBase 2018

Set type: genes associated with a phenotype

Genes (37):
spe-11, spe-5, cyn-4, mog-1, gld-1, fog-1, sqv-8, mog-4, fer-1, mog-5, spe-48, sqv-4, eri-3, F43G9.15, sqv-2, spe-8, spe-4, fer-7, fer-6, cap-2, eri-1, spe-12, sqv-5, mog-2, mog-3,
sqv-1, spe-13, sqv-3, sqv-7, sqv-6, spe-9, spe-10, R10H10.3, fog-2, rrf-3, spe-26, spe-15
